regulation of branching involved in lung morphogenesis
Homo sapiens, miEAA, miRPathDB GO Biological process mature

microRNAs (2):
- hsa-miR-101-3p
- hsa-miR-199a-5p
